# Lobstein Disease

Organism: Homo sapiens
Source: DisGeNET, all sources
Class: Disease or Syndrome

Score 0.3 or more (5):
COL1A1, COL1A2, SPARC, CRTAP, P3H1

Score 0.1 to 0.3 (2):
SMAD4, SMPD3

Score below 0.1, mostly text-mined (6):
PLS3, SOST, PLA1A, PPP1R2C, MIR29B1, MIR29B2

UMLS: C0023931
